Organism: Homo sapiens
Source: ChEA3 tissue library, colon
Content: genes co-expressed with the factor in samples of this tissue

Co-expressed genes (300):
LRP8, OXR1, ZNRF3, AXIN2, TANC1, BAMBI, NOTUM, EEF1G, GNAT3, GTF2IP5, CUL1, STOX1, CCDC187, RPS4X, EIF4B, TSPEAR, LSM11, BAZ1B, EEF2, STT3B, UBE3C, CTDSPL, CD36, MINDY2, ANKIB1,
EGFR, TXNRD3, AC000095.9, APPL1, RPL38P4, NUP205, PTPRU, H2BC12L, SPTBN2, AC007326.9, YAP1, CR392000.1, KIF11, P2RX6P, DGCR5, RP11-1378G18.1, PKP4, TCAF1, H2BP1, STAG1, RP11-496I2.5, KLK7, GPR15, DDX50, KRT16,
FAM169A, DNA2, H1-2, H2AC12, RYK, FZD7, PHKA1, IFNA1, VPS41, VMA21, LRRC37A16P, EXOC5, CDCA7L, LA16C-349E11.1, GALNT11, STARD7, DIS3L, EDAR, MAN1A2, PDS5A, USP1, DEK, BRD7, TMA16P1, TNPO3,
KRT85, KCNB2, IGFL2, RP11-565H13.3, TMIE, BMAL2, RP11-659P15.2, RPS24, EPHA1, H2AC7, MSX2, IPO7, PTPRO, LANCL1, NKX2-5, ADCK2, LMBR1, GRHL3, MSH2, H2BC5, H2BC27P, H2BC12, ABCA3, WDHD1, OSBPL3,
FYTTD1, RFC1, H3C2, RP11-723O4.6, H1-4, CBFB, YY1, CCT6A, ZNF12, XPOTP1, PALS2, ZNF146, NUP133, PLEKHA8, RPLP0, PPA1, DNM1L, RP11-667F9.1, CD109, PFN2, NAPG, RPL4, GLCE, TOPBP1, PRKX,
XXYLT1, MBOAT2, RIMBP3C, CPOX, JAG2, HECTD1, CUL4A, DENND5B, TMED8, GXYLT1P3, ZNF74, VARS2, H2BC17, TMEM43, MIMS3P, PMPCB, S100A5, H3C7, CKAP5, H2AC11, NSD1, RPL17P22, LL0XNC01-131B10.2, RTL6, TBC1D14,
RP11-439M15.1, TRAF3, KIAA1143, YEATS2, IMPDH2, ZNF286A, KLHL23, H2AC13, ICMT, FZD3, AIF1L, RPS18, TMPO, RBBP4, RPL12, RPL7A, SPTLC2, C1orf216, IFNWP19, NDP, AC073850.6, GLS2, H4C2, AD000091.3, BCLAF1,
ESYT2, POLR2M, IARS2, CPSF2, SMARCAD1, DLGAP5, UBR1, SND1, FOXK1, MT4, SLC7A6, RP11-60C6.5, TFAM, RP11-423H2.1, DPY19L1P2, LGALS8, GTF2IRD1, RP11-411B10.8, AGO1, VKORC1L1, LRPPRC, RP11-342M1.7, TNPO1, MATR3, ATMIN,
EEF1B2, DDX21, PFKM, SMKR1, DCTN4, TTC3, MIOS, KIF15, IFNA13, SUPT16H, TXLNA, H2BC9, EML5, NUP50, ZFYVE9, CEP192, TMEM64, BLTP2, THAP12, MAP6D1, SLC1A5, PPP4R2, TNS3, BEND3, HLCS,
NIN, CAMSAP1, NUP160, RP11-424C20.2, OPA1, MAP3K4, ZNF770, RRAGB, SAPCD2, PTK7, PDE4B, PLXNA1, SPAST, XRN2, CDC14B, CCSAP, DLG5, LL0XNC01-221F2.2, UBE2Q2, GUSBP4, RPS6, SNW1, NCAPG2, WDR45BP1, CENPF,
RP11-85G20.2, H3C10, MIS18BP1, PDIA4, RPL6, KCNJ11, MAPK1, RPS3A, CKAP2, ST13, H2AC17, NAP1L1, RGS9BP, BMP7, FAM20B, SMAD7, DUSP9, ALKBH5, CAPRIN1, CENPE, RNF187, TRIP6, GID8, SMC3, CSE1L,
NCAPD3, MTPN, CRISPLD2, TCF19, EIF2AK4, ZNF367, FZD6, ARPP19, SOCS7, LA16C-60H5.7, DCLRE1A, SLC18B1, KIF21A, GPER1, EPOP, CLPX, FAM185BP, KRTAP12-1, TOP2B, UNC119B, EIF1AX, GTF2IP4, DBF4, ASPM, CDCA4

Transcription factor: GTF2I (general transcription factor IIi)
